Tragelaphus eurycerus: curated Gene Ontology annotations
Source: UniProt-GOA
Evidence codes: ISS sequence or structural similarity

mitochondrial inner membrane (cellular component, GO:0005743)
- MT-CYB (Cytochrome b): located in, ISS
